thymus
Danio rerio, FishEnrichr library Anatomy GeneRIF Predicted zscore

Set type: genes predicted for the term from their co-expression with genes already linked to it

Genes (38):
- anln (anillin, actin binding protein)
- brca2 (BRCA2 DNA repair associated)
- buc (bucky ball)
- cdh1 (cadherin 1, type 1, E-cadherin (epithelial))
- crb2a (crumbs cell polarity complex component 2a)
- cryaa (crystallin, alpha A)
- cyp11a1.1 (cytochrome P450 family 11 subfamily A member 1, tandem duplicate 1)
- dnmt1 (DNA methyltransferase 1)
- elovl4b (ELOVL fatty acid elongase 4b)
- epb41l5 (erythrocyte membrane protein band 4.1 like 5)
- epcam (epithelial cell adhesion molecule)
- fgfr1a (fibroblast growth factor receptor 1a)
- gnat2 (G protein subunit alpha transducin 2)
- gnb5b (G protein subunit beta 5b)
- guca1c (guanylate cyclase activator 1C)
- inaa (internexin neuronal intermediate filament protein, alpha a)
- kera (keratocan)
- kif11 (kinesin family member 11)
- lnx2b (ligand of numb-protein X 2b)
- mid1ip1l (MID1 interacting protein 1, like)
- mtrex (Mtr4 exosome RNA helicase)
- myh9a (myosin, heavy chain 9a, non-muscle)
- nanog (nanog homeobox)
- ninl (ninein-like)
- opn1sw2 (opsin 1 (cone pigments), short-wave-sensitive 2)
- pals1a (protein associated with LIN7 1, MAGUK p55 family member a)
- plxnb2a.1 (plexin b2a, tandem duplicate 1)
- prom1b (prominin 1 b)
- pth1r (parathyroid hormone 1 receptor)
- rab8a (RAB8A, member RAS oncogene family)
- rho (rhodopsin)
- sall4 (spalt-like transcription factor 4)
- six3b (SIX homeobox 3b)
- tjp3 (tight junction protein 3)
- trpm7 (transient receptor potential cation channel, subfamily M, member 7)
- uhrf1 (ubiquitin-like with PHD and ring finger domains 1)
- vangl2 (VANGL planar cell polarity protein 2)
- znf574 (zinc finger protein 574)
